Transcription factor: PRDM12 (PR/SET domain 12)
Species: Homo sapiens
Database: ChEA3 tissue library, cervix
Content: genes co-expressed with the factor in samples of this tissue

Co-expressed genes (300):
ECE2, RPP25, FARSA, CRIP1, HOXC10, COA4, TIMM17B, PIERCE1, UBL4A, NFKBIL1, MISP, PRDX2, BABAM1, ABHD14B, AAAS, TUBG1, CYP11A1, THOP1, MESP1, CDC37, NAXE, NOL3, RRP9, H3C9P, MEN1,
EXOSC5, PRR14, EMD, SAMD10, PYCR1, GAL, ELK1, PRSS21, SCAMP3, PSMG3, NLRX1, ARAF, HYAL3, CYBA, MTFP1, SAMD1, BORCS8-MEF2B, OTUD5, C10orf90, SSR4, ERAL1, SAC3D1, FBXL16, GARIN5A, BLVRB,
SLC25A39, PCBD1, DUSP9, CDK16, RPL29, ATP5MC2, PACSIN3, POLD2, RAD23A, RP11-156P1.2, SYNGR4, UBL7, TEAD4, CDC34, VSIG10L, PLP2, COASY, B4GALT2, SLC61A1, PREB, PAQR4, NUDT8, PLIN3, RCOR2, CLDND2,
MRPL2, FAM131C, SPR, MRPS18A, FCHO1, PPME1, MATK, ST6GALNAC4, UBQLN4, PRDX5, SERPINF2, HMG20B, NOC4L, DPH2, MRPL10, DNAJA3, REPIN1, GCHFR, NAA80, STX10, USP21, ENTR1, TTC9B, CCDC86, TCF3,
NDUFS8, FTSJ1, KRI1, GRIN1, ZNF768, KCNH4, NCLN, NT5M, ABCD1, MRPL43, PA2G4, LRRC61, SF3A2, MLST8, ZNF672, GPX1, CCNO, TUFM, RNASEH2A, EVPLL, EEFSEC, APEX2, SENP3, SNRPA, ECSIT,
C19orf73, IFRD2, C1QTNF12, ZNF653, MRPL12, PPT2, NUDT18, TRAP1, ATP5MF-PTCD1, NDUFB11, PODXL2, HPDL, EIF3B, SETD1A, RP11-259G18.1, LHPP, SLC19A1, MRPL28, COX5A, RPL18, ELP5, MAD2L2, AGPAT2, NSMF, RPUSD2,
KCNQ4, RASGEF1C, LSM4, FRS3, SSTR5, AUP1, GTPBP3, ATP5MC1, EFNA4, TCEA2, SLC35A2, ALG3, PTGES2, RPS2P5, PCSK4, RNF208, MPG, RPS3, HOXC11, SMYD5, NMRAL1, TST, FAAHP1, LY6K, MRPS18B,
HAUS7, ACD, PELP1, PGLS, FAM167B, SDHAF1, MRPS24, UBE2M, INTS5, RPAP1, GATA2, NR2F6, PARP3, DNAAF5, NDUFV1, CDPF1, SGTA, UXT, RP11-5A19.5, STK32C, FZD10, FPGS, SRM, KLHDC3, POLR2E,
COPE, SERPINB6, RPL8, OSBP2, SEMA3B, MB, UQCRC1, ZNF524, PRPF19, PSMD3, PIH1D1, SMPD2, PLAC1, PEMT, DDX54, SLC39A1, IMPDH1, PSMC3, PAGR1, MACROD1, ACADS, MRPL54, MRM1, ECHS1, METTL26,
MADCAM1, SPINDOC, ALDOA, PIGT, ANKRD34A, PRKAR1B, TMEM9, TEX264, EIF3G, PPAN, BBLN, HSPBP1, EIPR1, DOHH, TMEM109, HSD17B1P1, NOB1, PQBP1, SARS2, ABCF2, RP13-128O4.3, MPV17L2, STRA13, HSD17B10, ORAI1,
AIMP2, FBN3, GPR137, RP11-5P18.10, MRPS12, MAP3K10, IMPA2, DYNC2I2, RTL8A, CUTA, NOC2L, PPP1R14B, RPS2, SLC10A3, C1QL1, DPM2, FA2H, RAP1GAP, FAU, GORASP1, TEX36, ARMC6, PRMT1, GNMT, WBP1LP2,
FKBPL, THEM6, MAPKAPK3, SLC45A3, CPTP, MRPS26, MRPL4, PRPS1, DNAAF3, NPRL3, NTMT1, RBM10, BORCS6, KIAA2013, TMEM250, FAM222A, CDA, VKORC1, GALE, PRKCSH, ITPA, URM1, DDA1, RPL19, TMEM37
